GO term: ribonuclease P complex
Species: Candida albicans SC5314
Database: Gene Ontology annotations
Description: A ribonucleoprotein complex that catalyzes cleavage of the leader sequence of precursor tRNAs (pre-tRNAs), generating the mature 5' end of tRNAs.
Identifier: GO:0030677
Synonyms: RNase P complex
Parent terms: is a endoribonuclease complex; is a ribonucleoprotein complex
Child terms with annotated genes: multimeric ribonuclease P complex (7)
Aspect: cellular component
Evidence codes: IBA biological aspect of ancestor; IEA electronic annotation; ISS sequence or structural similarity

Genes annotated directly (4):
- CAALFM_CR03200CA (ribonuclease P/MRP protein subunit): part of, IEA
- CAALFM_C302840WA (RNA-binding protein): part of, IEA
- POP4 (RNase P/RNase MRP complex subunit): part of, IBA
- RPR1 (ncRNA): part of, ISS PMID:16600899

Further genes annotated to more specific terms (6):
CAALFM_C112480WA, CAALFM_C400740WA, POP3, RPP1, RPR2, SNM1
